# abnormal outflow tract

Organism: Xenopus laevis
Source: Xenbase phenotype annotations

Abnormality of outflow tract.

Genes whose perturbation gives this phenotype (2):
- celf1.L (CUGBP Elav-like family member 1 L homeolog): morpholino injection PMID:27144987
- celf1.S (CUGBP Elav-like family member 1 S homeolog): morpholino injection PMID:27144987

Identifier: XPO:0101017
Synonyms: abnormality of outflow tract
